Gene list: Breast Cancer
Species: Homo sapiens
Database: Enrichr library MAGMA Drugs and Diseases
Set type: genes mapped to variants associated with a trait
Resource: https://github.com/nybell/drugsets/tree/main/DATA/GENESETS

Genes (104):
ABCB1, ABCC11, ABCC2, ABCC4, ABCC5, ABCG1, ABCG2, ALCAM, ALDH3A1, APC, ATM, AURKA, BAX, BDNF, BIRC5, BRAF, CBLB, CBR1, CBR3, CCND1, CCNK, CDC25C, CDKN1A, CHN2, CYP19A1,
CYP1B1, CYP2A6, CYP2C19, CYP2C8, CYP2E1, CYP3A4, DKK1, DLG5, DPYD, DPYS, DTYMK, E2F1, EGFR, ENOSF1, ERBB2, ERCC1, EXO1, FAS, FGFR4, FOXO1, FPGS, GALNT14, GNAS, GNL3, GSTP1,
HBB, HLA-G, HMMR, HSPA5, IGFBP3, IL11, IL2RA, IL6R, INSR, IRS1, ITGAL, KLC1, KRAS, LGR5, MEGF11, MET, MTHFR, MUC2, MYB, NOS1, NOS3, NQO1, NT5C1A, PARD3B, PERP,
PIK3CA, PIK3R2, PON1, PPP2R5D, PTEN, PTPRC, RBX1, REV3L, RGS5, SELE, SHMT1, SLC19A1, SLC22A16, SLCO1B1, SMAD4, TMEM167A, TOP2A, TP53, TP53AIP1, TPT1, TSHB, TYMP, TYMS, UMPS, VEGFA,
WNT5B, XRCC1, XRCC3, XRCC4
